Organism: Homo sapiens
Source: DisGeNET, all sources
Class: Disease or Syndrome

Score 0.1 to 0.3 (1):
- UNC119 (unc-119 lipid binding chaperone)

Score below 0.1, mostly text-mined (15):
CD68, CRP, NR3C1, HDAC2, CXCL8, TNF, TNFRSF1A, TNFRSF1B, CD163, ING4, COP1, HT, TOMM5, WG, SFTPA1

Disease: Bronchiolitis Obliterans Organizing Pneumonia
UMLS: C0242770
